FOSL2 (FOS like 2, AP-1 transcription factor subunit)
Homo sapiens, ChEA3 tissue library, other lower GI

Content: genes co-expressed with the factor in samples of this tissue

Co-expressed genes (300):
BCL6, NFIL3, DAPK1, GABRE, ERN1, KLF6, MAP3K5, TMEM43, LPCAT1, KLF9, CAPN2, TP53INP2, FBXO32, ADAMTS1, TGFBR2, OSMR, VEGFA, LIF, CDC42SE1, LDHA, ATP11A, CD55, TRAPPC10, MAP3K8, MAOA,
ATP2A2, GBP2, LEPROT, A2M, CTTN, SARAF, ETS2, STAT5B, C2CD4A, LAMB1, DEPTOR, BTG2, SLC1A1, YWHAH, SGK1, HAL, GABARAPL1, KIR2DL4, MBD2, PPP2R5A, SLC6A6, DENND3, RAPH1, PAPLN, C1S,
EDNRB, SLC15A4, ZDHHC5, SLC9D1, ANTXR2, PRF1, LRATD2, CTDSP2, GPRC5B, RDH10, MCL1, SUN1, ARNT, GLUL, DUSP3, MFHAS1, IL1R1, MAPK6, STK38, EFEMP1, NT5C2, EOGT, OXSR1, STOM, CYTH1,
IL2RB, ANXA4, SMAD3, ATP6V1A, TMEM252, NFE2L2, KHNYN, ERGIC1, MAPK14, FAM219A, AMIGO2, GPR17, RIN2, MET, EPS8, B4GALT5, DKK1, CD44, RP11-1094M14.8, RBM33, GTPBP2, KDM2A, EDEM1, KSR1, GADD45A,
STON1, SLC22A5, ESYT2, IQGAP1, LTO1P1, MBTPS1, SIK2, MAFK, AOC2, ANKRD13A, MAOB, UBE2H, TRANK1, AOX1, INSR, AGO4, KIR3DL1, TNFAIP2, CALCOCO1, B4GALT1, BTN3A1, PLEKHO2, GARIN1A, MCU, ADRA2A,
MKRN1, STAT2, MTNR1A, FHDC1, ENTPD4, STAT6, BCL2L2, PSEN1, ABHD17C, LCP1, DIAPH1, PARP9, RBL2, STAT3, ETF1, PKD1P1, THBD, PTPRM, RHPN2, FERMT2, ARHGAP9, WWTR1, UAP1, WTAP, SASH1,
FYCO1, SLC40A1, GBP1, BTN2A1, IKBKB, RNF145, NABP1, EMP1, RHOU, SNED1, FLII, RNF19A, CC2D1B, SLC37A3, TMEM127, STUM, CDV3, SESTD1, KIAA0513, NDRG1, DDI2, GNLY, MTMR10, TDRD10, ATP2B4,
WNT9A, TPD52L2, C3, PID1, NLRC5, PROS1, MAU2, OSBP, GAB2, ADAMTS15, YPEL2, ELL2, NPIPA1, GOLGA2P3Y, RIPK1, ALDH1A3, AFF1, SLC44A1, ANKRD33B, CRY2, AC011295.1, DOCK8, IRS2, EIF4E3, CDYL2,
KMT2D, KB-1592A4.16, EHBP1L1, BRD1, DNAAF9, SLC9A8, RP13-104F24.1, ATXN1L, DLST, SPARC, RP11-248B24.5, ANXA2, IGFBP7, ABLIM3, GRB10, ZXDC, AC092566.1, GZMB, RAB35, MTCL2, PISD, IDO1, RIOK3, POLG, NFKBIZ,
KLF13, SLC7A2, ST3GAL1, MYOF, CUL4A, MIDEAS, GOLGA3, PTGER2, CD247, RALB, CORO1C, ATP8B2, SNX1, LARP4B, RP11-423F24.3, RHOB, SBNO2, CEMIP2, TRAK2, CHST11, IL4R, ARHGEF1, LAMC1, BECN1, DTX3L,
ZC3HAV1, ZDHHC7, TMEM245, TRIB1, IL13RA1, RGL1, CTSB, AVIL, DYSF, GRAMD1C, CACNA1C, MARF1, TXNIP, RTN4, SERINC1, MSN, MARCKSL1P1, WDR1, FAM120A, DNER, ERRFI1, IRF9, LRIG3, HES4, CD59,
TLR9, CERK, MOAP1, PPP1R15B, RASSF5, SDCBP, CTC-435M10.3, NRBP2, KCTD10, ERO1A, RTN3, PPP4R1, RUBCN, GIMAP1-GIMAP5, ARSB, JOSD1, BMP6, ARHGEF7, TET3, PLAGL1, SSH1, PTPRR, TJP1, GNAI1, SLC18A2
